# LINC01670

Organism: Homo sapiens
Source: Enrichr library lncHUB lncRNA Co-Expression
Set type: genes whose expression correlates most with the named gene across public RNA-seq samples
Resource: https://amp.pharm.mssm.edu/lnchub/

Genes (100):
- PDE9A (phosphodiesterase 9A)
- RNF41 (ring finger protein 41)
- LSAMP (limbic system associated membrane protein)
- CHRNA2 (cholinergic receptor nicotinic alpha 2 subunit)
- ZNF813 (zinc finger protein 813)
- PRIM2 (DNA primase subunit 2)
- ANKH (ANKH inorganic pyrophosphate transport regulator)
- NEFH (neurofilament heavy chain)
- STEAP1 (STEAP family member 1)
- ALDH1A3 (aldehyde dehydrogenase 1 family member A3)
- HOXA13 (homeobox A13)
- ACP3 (acid phosphatase 3)
- NANS (N-acetylneuraminate synthase)
- RFPL3 (ret finger protein like 3)
- RWDD2A (RWD domain containing 2A)
- ENOPH1 (enolase-phosphatase 1)
- CPNE4 (copine 4)
- CUX2 (cut like homeobox 2)
- ASTN2 (astrotactin 2)
- C19orf48P (chromosome 19 open reading frame 48, pseudogene)
- NDRG3 (NDRG family member 3)
- STYK1 (STY kinase 1)
- TRPV6 (transient receptor potential cation channel subfamily V member 6)
- KCNN2 (potassium calcium-activated channel subfamily N member 2)
- DBI (diazepam binding inhibitor, acyl-CoA binding protein)
- ANTXR2 (ANTXR cell adhesion molecule 2)
- SEC22C (SEC22 homolog C, vesicle trafficking protein)
- MTREX (Mtr4 exosome RNA helicase)
- RDH11 (retinol dehydrogenase 11)
- ZNF761 (zinc finger protein 761)
- TESK2 (testis associated actin remodelling kinase 2)
- CMC2 (C-X9-C motif containing 2)
- RAB4A (RAB4A, member RAS oncogene family)
- SLC15A2 (solute carrier family 15 member 2)
- TBPL1 (TATA-box binding protein like 1)
- RAB3B (RAB3B, member RAS oncogene family)
- PPM1E (protein phosphatase, Mg2+/Mn2+ dependent 1E)
- TMPRSS2 (transmembrane serine protease 2)
- PCNX4 (pecanex 4)
- CAB39L (calcium binding protein 39 like)
- POTEH (POTE ankyrin domain family member H)
- FAM13C (family with sequence similarity 13 member C)
- HERPUD1 (homocysteine inducible ER protein with ubiquitin like domain 1)
- ARFGAP3 (ARF GTPase activating protein 3)
- REXO5 (RNA exonuclease 5)
- NCAPD3 (non-SMC condensin II complex subunit D3)
- VBP1 (VHL binding protein 1)
- QRFP (pyroglutamylated RFamide peptide)
- RFPL2 (ret finger protein like 2)
- SLC22A3 (solute carrier family 22 member 3)
- ADPRM (ADP-ribose/CDP-alcohol diphosphatase, manganese dependent)
- LYSET (lysosomal enzyme trafficking factor)
- PRDM8 (PR/SET domain 8)
- PGM3 (phosphoglucomutase 3)
- CHRM1 (cholinergic receptor muscarinic 1)
- PM20D2 (peptidase M20 domain containing 2)
- PRKD1 (protein kinase D1)
- SHLD3 (shieldin complex subunit 3)
- RCAN3 (regulator of calcineurin 3)
- CEACAM20 (CEA cell adhesion molecule 20)
- ZNF827 (zinc finger protein 827)
- TXNDC16 (thioredoxin domain containing 16)
- ATP2C1 (ATPase secretory pathway Ca2+ transporting 1)
- TMEM121B (transmembrane protein 121B)
- GMNN (geminin DNA replication inhibitor)
- ARG2 (arginase 2)
- DHRS7 (dehydrogenase/reductase 7)
- ACAT2 (acetyl-CoA acetyltransferase 2)
- KLK3 (kallikrein related peptidase 3)
- KLHL23 (kelch like family member 23)
- SERINC5 (serine incorporator 5)
- STEAP2 (STEAP2 metalloreductase)
- MSMB (microseminoprotein beta)
- ANO7 (anoctamin 7)
- SORD (sorbitol dehydrogenase)
- NKX3-1 (NK3 homeobox 1)
- LMAN1L (lectin, mannose binding 1 like)
- HOXB13 (homeobox B13)
- OPHN1 (oligophrenin 1)
- CFAP69 (cilia and flagella associated protein 69)
- ZNF613 (zinc finger protein 613)
- SLC30A4 (solute carrier family 30 member 4)
- NIPAL3 (NIPA like domain containing 3)
- CPLX3 (complexin 3)
- GCNT2 (glucosaminyl (N-acetyl) transferase 2 (I blood group))
- NAAA (N-acylethanolamine acid amidase)
- PLPP6 (phospholipid phosphatase 6)
- HECW1 (HECT, C2 and WW domain containing E3 ubiquitin protein ligase 1)
- PDE11A (phosphodiesterase 11A)
- SLC2A12 (solute carrier family 2 member 12)
- PDLIM5 (PDZ and LIM domain 5)
- SEC11C (SEC11 homolog C, signal peptidase complex subunit)
- CENPN (centromere protein N)
- MAGEH1 (MAGE family member H1)
- SLC45A3 (solute carrier family 45 member 3)
- APPL2 (adaptor protein, phosphotyrosine interacting with PH domain and leucine zipper 2)
- KLK4 (kallikrein related peptidase 4)
- PIGH (phosphatidylinositol glycan anchor biosynthesis class H)
- PAK1IP1 (PAK1 interacting protein 1)
- PLPP1 (phospholipid phosphatase 1)
